Gene set: cationic
Species: Homo sapiens
Database: Harmonizome dataset GeneRIF Biological Term Annotations
Set type: biological term
Association: gene-biological term associations from literature-supported statements describing functions of genes
Measurement: association by literature curation

Genes (56):
SCN5A SLC7A1 TRPC5 TRPM2 PLA2R1 CA12 SPINK1 FLT1 IL1RN RASD2 BAX MME CYP2E1 HTN3 HMGB2 GZMB LTF LYZ DEFB104A PRSS2 CAMP TLR2 SLC7A14 CD200 SLC10A2
TRPC6 ITGAM DEFB103B SLC22A1 CTRC CYP2D6 SLC5A7 AZU1 ITGB2 PRSS1 TRPV4 XPA LEAP2 RNASE1 TAT SLC47A1 SLC7A2 MAPT PLA2G2A SLC3A2 FMR1 RNASE3 SLC22A2 IL1B CYP2C9
MPG MMP7 PTK2 CYP3A4 ARG1 GAPDH
